# mmp26

Organism: Homo sapiens
Source: Harmonizome dataset GeneRIF Biological Term Annotations
Set type: biological term
Association: gene-biological term associations from literature-supported statements describing functions of genes
Measurement: association by literature curation

matrix metallopeptidase 26. Proteins of the matrix metalloproteinase (MMP) family are involved in the breakdown of extracellular matrix in normal physiological processes, such as embryonic development, reproduction, and tissue remodeling, as well as in disease processes, such as arthritis and metastasis. Most MMP's are secreted as inactive proproteins which are activated when cleaved by extracellular proteinases. The encoded protein degrades type IV collagen, fibronectin, fibrinogen, casein, vitronectin, alpha 1-antitrypsin, alpha 2-macroglobulin, and insulin-like growth factor-binding protein 1, and activates MMP9 by cleavage. The protein differs from most MMP family members in that it lacks a conserved C-terminal protein domain. [provided by RefSeq, Jul 2008] (NCBI Entrez Gene Database, 56547)

Genes (11):
- MMP9 (matrix metallopeptidase 9)
- MMP26 (matrix metallopeptidase 26)
- MMP10 (matrix metallopeptidase 10)
- PRSS8 (serine protease 8)
- TIMP2 (TIMP metallopeptidase inhibitor 2)
- TIMP4 (TIMP metallopeptidase inhibitor 4)
- HOXA10 (homeobox A10)
- MMP21 (matrix metallopeptidase 21)
- TM4SF4 (transmembrane 4 L six family member 4)
- MAPK8 (mitogen-activated protein kinase 8)
- GDF15 (growth differentiation factor 15)
